Organism: Homo sapiens
Source: Enrichr library Reactome 2022
Set type: genes taking part in a curated pathway
Resource: https://reactome.org/download-data

Genes (15):
DNA2, FEN1, LRIG1, PCNA, POLA1, POLA2, POLD1, POLD2, POLD3, POLD4, POLR1A, POLR1B, PRIM1, PRIM2, RPA3

Set: Processive Synthesis On Lagging Strand R-HSA-69183
